Organism: Homo sapiens
Source: Gene Ontology annotations
Aspect: biological process
Evidence codes: IBA biological aspect of ancestor; IDA direct assay; IEA electronic annotation; IMP mutant phenotype; NAS non-traceable author statement

Genes annotated directly (9):
- CENPW (centromere protein W): involved in, IMP PMID:21695110; IEA; IBA
- SUGT1: involved in, IMP PMID:15133482; IMP PMID:20404110; IEA
- CENPA (centromere protein A): involved in, IDA PMID:11682612; IBA
- CENPC (centromere protein C): involved in, IMP PMID:21529714; IEA; IBA
- CENPE (centromere protein E): involved in, IDA PMID:9763420
- MIS12: involved in, IDA PMID:16585270; IBA
- CENPT (centromere protein T): involved in, IMP PMID:21529714; IEA
- CENPF (centromere protein F): involved in, NAS PMID:16252009
- POGZ (pogo transposable element derived with ZNF domain): involved in, IMP PMID:20562864

Genes annotated directly: involved in, IEA (4):
CENPH CENPK CENPO CENPX

Genes annotated directly: involved in, IBA (6):
H3-7, DLGAP5, H3-5, H3Y1, H3Y2, H3-3A

Further genes annotated to more specific terms (10):
- CENPI (centromere protein I)
- CENPN (centromere protein N)
- CENPP (centromere protein P)
- HJURP (Holliday junction recognition protein)
- ITGB3BP (integrin subunit beta 3 binding protein)
- KNTC1
- MIS18A
- MIS18BP1 (MIS18 binding protein 1)
- NASP (nuclear autoantigenic sperm protein)
- OIP5 (Opa interacting protein 5)

GO term: kinetochore assembly
The aggregation, arrangement and bonding together of a set of components to form the kinetochore, a multisubunit complex that is located at the centromeric region of DNA and provides an attachment point for the spindle microtubules.
Identifier: GO:0051382
Parent terms: is a kinetochore organization; is a protein-containing complex assembly; is a membraneless organelle assembly
Child terms with annotated genes: CENP-A containing chromatin assembly (11); protein localization to kinetochore involved in kinetochore assembly (1)
